H3K9me3 U2OS hg19
Homo sapiens, Enrichr library ENCODE Histone Modifications 2015

Set type: genes marked by a histone modification in a cell type, from ChIP-seq
Resource: http://genome.ucsc.edu/ENCODE/downloads.html

Genes (1078):
LOC648740, MIR382, ZNF287, SUCLG2, ZNF780B, DEUP1, TTC3P1, KRTAP4-12, CRIPAK, OR1D5, MAGEC1, FOXO3B, ZNF540, H3C3, TLCD4, ZNF280C, SLC30A8, DEFA6, TAF7, TMEM174, OR1D2, ZNF551, RGS17, NOXRED1, ZNF32,
MBOAT4, H2AC2P, OR3A3, KRTAP1-1, ZNF280D, OR2F2, PLSCR2, TMEM216, LOC100133123, PCDHGA9, FAM162B, FEM1C, LOC152024, SNORD12C, SGCE, DOCK2, PTOV1, CEP15, SNORD115-16, ARSD, CDH17, SNORD114-8, GUCY1B1, MIR3170, SNORA47,
SBF1P1, MUC13, FAM47C, SULT1C3, XAGE5, LOC653566, DRC2, LOC653486, DKC1, SHISAL2A, MAGEB18, PCDH17, KRTAP10-9, ZNF669, MIR134, MS4A6A, LOC728716, ZCCHC12, SOX30, ZFAS1, PM20D1, ZNF835, MIR299, MIR3141, LEP,
KLHL27, MIR3679, SNORD116-20, M1AP, SWAP70, PCDHA3, KLRC1, VANGL1, RGS14, OR1B1, RBP7, SNORD116-21, SDHAF4, ZSCAN30, ADGRG6, OTULIN, SPATA31H1, LY6H, OR10AD1, C1RL-AS1, SNORD115-36, IQCF6, C19orf38, CDIP1, OR51F2,
MCC, KRTAP10-8, SNORD114-30, ZNF613, SFI1, C19orf18, ZNF512, LINC00273, SPDEF, CCNQP1, LINC00589, SPZ1, PTGDR, CRH, SUN5, ZNF93, MIR323A, HSD17B4, FLJ36000, MIF-AS1, EHD2, SLC67A1-AS, CHD4, H2BC3, SEC62,
WDR36, LOC100507433, RBPJ, LOC100129269, MIR4255, LRIF1, TM4SF19, COL6A6, MIR4776-1, ZNF841, ELFN1, H2BC14, ZNF667, MORC2, MIR4273, CLEC9A, PIAS3, LOC389458, MIR1301, OR10A3, NOS3, CBR1, CTAGE1, SNORD114-7, PCDHB5,
BPIFA2, H3C8, PSMA8, EOLA2, SNORA35, TACC2, SNORD116-22, ADGRG4, FILIP1L, FAM225B, PPP1R2B, OLIG3, MPP3, LTAP1, MIR4262, MIR663B, CHM, ANKRD54, FAM225A, CD40LG, ZIC4, ZNF595, LIPT2, KLRD1, PCDHB3,
LOC729080, PGK2, DEMA1, LOC100133612, ZMYM6, OTP, RPS14, MIR380, RGS22, SNORD114-31, CFAP157, SH3TC2, ANP32D, ZNF329, LAYN, MIR381, LOC100128164, PPIG, SNORD116-13, MLC1, GORASP2, ZNF221, ZC3H11D, MIR4298, FAM120B,
ZNF14, MIR4535, KRTAP10-3, LINC01312, OR51I1, L1TD1, RIOX1, YTHDC2, LOC100270804, TIGD2, SNORD115-35, ZNF436-AS1, CRISP1, CYP3A5, OPN1SW, MEG3, MGC27382, XKR6, FMC1, CYP2J2, PGBD1, TM4SF19-DYNLT2B, UBE2S, KRTAP12-4, RAD21-AS1,
RP9P, THAP4, MAGEB2, SIRPD, MIR1260A, NACA4P, FLJ43826, LINC00474, KIF15, EIF5A2, BMP4, GSDMC, ZIC1, TATDN2, H2BW2, PCDHA12, LOC647946, CMTM8, PCDH19, ARSH, DIRAS3, KRT32, MIR329-1, LOC100130950, ATXN3L,
LINC00304, MIMT1, FLJ31662, ZNF134, SACK1G, CTHRC1, ZNF567, SNORA70G, TOLLIP, CCDC87, TXNDC2, ZNF583, PAPOLB, DEFB134, OR10A6, MIR658, SLC25A2, TXNRD1, GSS, RIMS4, ZNF271P, OR1L4, NSMCE4A, IGF1, HCCS,
SNORD115-3, ZNF137P, LYNX1, MIF, LOC386758, ZNF441, MIR4422, RACGAP1P1, PCDHB19P, CCDC30, STK38L, KRTAP12-3, GSTM2P1, CLEC12A, PCDHAC1, ASIC5, TUBAL3, NOX5, DPRXP4, ASCC3, LOC339803, RSAD2, CCNC, TDP1, SNORD116-10,
GOLGA7, PAX9, FAAH, H4C16, OGT, ESRRG, USP44, SIX6, IL3RA, IRGM, CYP4Z2P, LAPTM5, H2BW1, KDM3A, APIP, MIR3687, LCN8, LOC100128252, NXF3, CYBC1, MIR487A, LOC100507632, POU5F1B, C1orf174, LOC494127,
PTPDC1, ACOT2, RHOJ, ZNF678, EVX2, LOC643037, ALDH1L2, AGT, NLRP6, DCAF8L1, TRIM38, TTC34, ZNF833P, TMEM51-AS1, PRR23B, EEFSEC, CCDC71, ZNF75A, NSUN7, GLT6D1, DLGAP5, LYPD5, FAM181A, STARD3NL, MIR485,
MIR548F2, HIVEP1, LOC641365, SMARCA1, TBC1D30, MRPS24, SNORD116-11, VPS37B, GPR82, VIPR1, DDX31, XCR1, MIR4420, HNF1B, CDC27, PCDHGA3, RARRES2, EDF1, ZNF683, MIR526B, MIR3610, KRTAP5-6, LRRC74A, ZNF473CR, LECT2,
SNORD115-2, LOC100272228, ACP3, ZNF740, MYF6, MIR3914-2, P2RX5, CDC50B, BPIFB2, LOC284801, MROH7-TTC4, DUSP16, B4GALNT2, C20orf96, SNORD114-9, JRKL, PCDHGB5, ADAM30, CCN4, MIR523, CBX1, GSDMD, TIMCC, MIR3689A, MIR561,
PRG1, LOC387647, ANKRD30BL, SNORD115-17, CIMAP1A, CMA1, ZNF133, SLC6A7, FANK1, TUBG2, DHX40, ZNF180, CCS, LOC644189, MIR3689F, FAM228A, SLFN12L, OR2T1, SLC22A12, ZNF792, KLHL31, LOC644936, WWC3, LOC388946, HAO1,
PIGZ, C1orf52, RIMBP2, DNALI1, TOE1, CADPS, IRAG1-AS1, AMN1, LOC100130581, ZNF876P, LOC100500773, PCDHGB8P, LOC100505715, RBMXL3, SIRPB2, GNA12, ZFP37, MIR519B, ZSCAN18, TUG1, OR5P2, N4BP3, SSTR1, PRDM2, LOC100499194,
MIR3689D2, OR1A1, TMEM45B, OR2AT4, RASD1, MSMO1, IGFL4, COX8C, PCDHA13, PCDHGB2, UBE2U, YPEL3, ADGRE1, LOC100506994, MIR525, ZNF416, LOC649330, WFDC11, ZFP28, ATXN8OS, PEG3, TSPYL6, ATP9B, LOC340113, MRPS33,
SLC10A5, SNX16, LOC100505738, PYHIN1, NDUFS4, CHODL, KIR2DL3, ARHGAP30, OR10H3, OSR1, UBQLN3, PCAT1, NDUFA6, CCR7, MRGPRD, TLR1, LOC284578, LOC150935, CABIN1, IFT27, FN3K, CD300E, PABPC1P2, MAP7D2, OR52B4,
IL12A, LOC100506497, CCNQ, PCDHGA2, CD69, IDH3G, FAM174B, LOC100506321, PCDHA11, MCMDC2, MROH7, GSPT2, ADAR, APRG1, MIR548AE2, IL2RB, LOC100505964, SNORD12, ATG4B, SLC25A3P1, SERPINA5, S100A12, SLC22A16, MIR4263, MIR411,
OTOL1, LOC401177, PCDHGA4, SNORD116-5, ZNF571, L2HGDH, TMEM44, SNORD116-4, SNAR-I, KCNJ18, ZNF610, MIR4480, KRTAP7-1, SCGB1C1, MIR4684, MIR1343, SNORD116-18, KDM3B, ITPRID1, PROKR2, SLC6A16, DPP6, KRTAP10-11, MAP3K20-AS1, C1QA,
LOC730102, ST20-AS1, LOC285593, ILKAP, LOC100292680, ACTL8, OR56A5, MYH7B, SLA, MACROD2, ST20-MTHFS, IFT88, MAN2A1, ANAPC4, FAM50B, F12, MIR934, DHCR7, MYO1B, OR7A5, AKR1D1, NFU1, NUDT13, EIF2B2, ZNF404,
ANPEP, ZNF470, SH3BP5, LOC143188, CDR1, LINC00652, ST8SIA1, LINC00612, ZMAT4, MIR622, MMP8, GHRH, ULBP1, ADAM20P1, SNIP1, SHROOM2, ABCA13, TIGD7, PPM1M, CD7, LOC286184, MIR4776-2, MIR496, LOC100288814, RDH16,
TBC1D25, FAT4, MIR2054, FAM90A10, MIR323B, KLHL34, MLLT10P1, MIR23C, KGD4, MIR4471, AVPR1A, PICSAR, FRG1, RFWD3, PRPS2, SHANK2, SIRPB1, LOC644554, PCDHGB1, POM121L2, LOC284661, ZBED6, MIR3128, OR3A1, LOC100506730,
CFAP107, GASK1A, RNASE6, OPN3, LOC401320, ACMSD, ZNF302, BOK, DEFB122, MIR1264, PRSS38, ROCK1P1, MIR874, LZTFL1, CELSR2, PCDHA1, MIRLET7C, LOC145783, PEG10, ZNFX1, MIR3177, ROR2, CLEC4M, SEC22C, PCP4L1,
PRR23A, TEC, APPBP2, RPA2, C3P1, MCUB, LINC01559, IL18R1, MIR4272, ZNF594, AKAP19, SYTL5, TNK1, MIR218-2, ZNF502, PKDREJ, ZFP69B, KRTAP3-2, PCDHGA5, SLC25A51P1, SNORA70C, HELT, ELMOD1, AMN, GCNT1,
TCF12, DPT, MIR539, REG4, SNORD116-9, OR10H4, OR7E156P, CELSR1, MUTYH, TBC1D3F, AGAP1, MIR377, MIR889, MIR1197, DMGDH, SNORD114-29, CACNG5, CCDC190, TSPEAR-AS1, ATP5F1EP2, PCDHGA8, TARM1, USF1, AKAP11, PRKACG,
SNORD115-34, KRT38, TSG1, CIMIP6, FNDC3A, SNORD116-15, OR52L1, MIR99A, PCDHGA6, ZFAND2B, LOC100289211, ZNF596, ZSCAN23, SKINT1L, EGOT, CSAD, LOC255512, PTTG3P, MESTIT1, SLC7A10, ZNF663P, CTBP1, LOC100132273, MIR3194, FLJ46361,
ADAM28, CMAHP, MID2, PURPL, SLC35G5, RPL23AP53, SPATA41, MIR4762, NKX2-6, TTYH1, ZIM2, CCDC82, LUZP4, LOC286177, FTHL17, MSL3B, KRTAP4-6, OR2Z1, EIF4E, BAAT, PDHX, STON2, DORIP1, GTSF1L, KRTAP10-1,
MAGEC3, LOC100652759, TBC1D3, CHST2, BDH1, SNORD116-7, SNORD116-16, GSC2, LOC100128076, MIR4675, RPP30, PAXX, PRR23C, DMAC2L, LINC00526, TMEM51, PHETA2, TNFAIP8, PCDHA7, PLAAT5, PCDHGB7, LOC100507389, RAD21, LOC144571, CCDC144BP,
CRIPTO3, C5orf52, CCER1, NRBP2, ISG15, PCDHGA12, MIR758, HSPA2, MIR3689B, ZNF514, H1-6, SLC45A2, CSDE1, KRTAP19-2, KRTAP9-8, LOC100507600, UBAP2L, LOC339290, BBOX1, SMCR9, IL20RA, PLD4, PRSS58, KLRF1, CRY1,
WNK3, ZNF847P, ACSS3, H2AC14, PAIP2B, SNORD116-8, PRLH, SPESP1, LOC643441, ARHGAP39, CIMIP4, SNORD116-3, NACA2, TMPRSS5, TMPRSS12, DEK, HTR3E, SNX32, KIF25, ZNF572, MIR487B, KLKB1, ZNF671, PRAMEF12, ZNF883,
HNRNPCL1, CYP1B1, ABCB11, ZFP90, SNORD116-6, OR4D5, KIF3B, LOC100128675, SNORD116-23, SACK1A, OOEP, IL23R, DTD1, PAGE1, IQCF3, MIR668, OR2D3, PCDHGB3, SNORD116-1, NCOA7, ZNF662, ZSCAN12P1, C12orf76, EPHX2, OR4E2,
CRSP8P, VSX1, FCRL3, DEFB125, FCN1, IL36B, MIR154, TERC, YWHAQ, TNFSF11, LOC441455, DACT2, MPP1, ACTN2, PSMB7, NT5C1A, LOC285084, LINC00174, NEMP2, METTL6, GALNTL5, MIR3689C, CCDC166, MIR4460, ZNF454,
ZNF577, MIR548W, OR1F1, PCDHGA1, NUP210P1, LOC400620, KRTAP10-5, DNAH14, CCNT1, FAM47B, SATL1, SNORD116-19, PARVA, LACTB, ZNF300, MIR3689D1, CDO1, KRTAP5-9, GLS2, GNAS-AS1, H2BC10, ZFP2, CCL14, IL38, OR10A5,
PCDHGA11, HORMAD2, HPYR1, KCNJ3, MIR663A, BRS3, ZNF501, TBC1D28, CD5, CALHM5, TTC38, TAS1R3, TMEM8B, TOX2, ACTBL2, KLHL1, LOC100506012, PCDHA4, MIR379, ZNF12, LOC100506033, RNF32, LINC00272, RAB29, ZNF274,
SLCO6A1, ZNF354C, BIRC8, ZNF718, SNORD116-2, ARSF, ZFP3, LINC00955, C14orf39, MIR3914-1, SLC15A1, SPINK7, ZNF264, GALNT11, ACYP2, UTP14C, BEND2, ZSWIM7, CRTAP, SNORD116-14, LUC7L2, BCL2L11, RPPH1, GRK7, SNORD116-12,
LOC340074, SUMO3, MIR4461, SERPINA9, DNAJC15, PCDHGB4, DRC11, BOK-AS1, FAM27C, ZNF280B, LOC90246, CSF2RA, CALM3, SNORD113-2, RNF141, SPOCD1, CRACD, OR10A4, RFLNA, LOC100128787, THEM4, GTF3C4, LOC340094, NR2E1, PGBD5,
MRS2P2, SYT13, H1-7, LGALS8-AS1, RANBP17, BHMT2, GVINP1, H4C6, P2RX5-TAX1BP3, TTI1, ZNF506, UBE2A, SAGE1, ZNF397, MYO1H, PCDHA2, OR4K17, CALN1, SDR42E1, TEX11, NPY, PLEKHA5, RNF135, PI4K2B, TEX28,
RHEB, LOC399708, LOC729506, APOBEC3B, SNORD116-17, TKTL1, ZNF879, SNORD12B, LOC100506050, PODXL2, ANKRD18DP, MIR504, LOC401074, LOC100507423, OR5AU1, LINC00207, TEX22, GJB5, UBASH3A, MOV10L1, MIR3689E, DMRT2, RPS6KA2, H2AJ, RBM44,
LY6S-AS1, ZNF582, ID2B, ALDH8A1, SNX8, LOC440900, KRTAP12-2, LOC100130386, FAM90A20, ZFP69, CERS6, ACOT12, KIAA1143, NGB, EXO5, KRTAP10-4, PARP2, H3C6, SSR4, SELENOO, AGGF1, CASP2, ZNRF4, MIR563, HORMAD1,
PCDHB18P, MIR3648-1, KCNK10, LOC100507651, EAF1, ZNF439, LHX8, HMGA1P7, RNF130, OR6W1P, HPVC1, TRIM4, SERPINA12, MAB21L2, LOC100507391, TAS1R2, KCNA3, CTBP1-DT, RNF32-DT, CALCA, SLC66A1LP, SCGB3A2, THNSL2, ZNF772, G6PD,
MEGF10, ZNF300P1, LOC100526771
